Organism: Homo sapiens
Source: Harmonizome dataset Pathway Commons Protein-Protein Interactions
Set type: interacting protein
Association: protein-protein associations from low-throughput or high-throughput protein-protein interaction data
Measurement: association by data aggregation

Genes (1):
FURIN

Set: PRB4
proline-rich protein BstNI subfamily 4. The protein encoded by this gene is a proline-rich salivary protein. This gene and five other genes that also encode salivary proline-rich proteins (PRPs), as well as a gene encoding a lacrimal gland PRP, form a PRP gene cluster in the chromosomal 12p13 region. Two transcript variants encoding different isoforms have been found for this gene. [provided by RefSeq, May 2012] (NCBI Entrez Gene Database, 5545)
Link: http://www.ncbi.nlm.nih.gov/gene/5545
